Organism: Arabidopsis thaliana
Source: Gene Ontology annotations
Aspect: molecular function
Evidence codes: IEA electronic annotation

Genes annotated directly (1):
- HSD1 (hydroxysteroid dehydrogenase 1): enables, IEA

GO term: cortisol dehydrogenase (NADP+) activity
Catalysis of the reaction: cortisol + NADP+ = cortisone + NADPH + H+.
Identifier: GO:0102196
Parent terms: is a 11-beta-hydroxysteroid dehydrogenase (NADP+) activity
